DD3
Caenorhabditis elegans, WormBase anatomy annotations

Ventral cord motor neurons, reciprocal inhibitors, chnage synaptic pattern during postembryonic development

Identifier: WBbt:0004837
Parent terms: is a DD neuron; is a ventral cord neuron

Genes expressed here (22):
- efn-2 (Ephrin RBD domain-containing protein): WBPaper00044067
- unc-46 (Lysosome-associated membrane glycoprotein 5): WBPaper00050266; WBPaper00060815 | enriched, WBPaper00061340; WBPaper00061651
- dop-3 (Dopamine receptor 3): WBPaper00060815
- cnd-1 (Neurogenic differentiation factor 1): WBPaper00059932 | enriched, WBPaper00061340
- flp-13 (SPSAVPLIRF-amide): WBPaper00060815 | enriched, WBPaper00061340
- coq-8 (Atypical kinase coq-8, mitochondrial): WBPaper00027036
- flp-3 (TPLGTMRF-amide): WBPaper00060815
- C06E7.2 (uncharacterized protein): enriched, WBPaper00061340; WBPaper00061651; WBPaper00066550
- lev-8 (AcetylCholine Receptor): WBPaper00025035
- ina-1 (Integrin alpha ina-1): WBPaper00057276
- mab-5 (Homeobox protein mab-5): WBPaper00060123; WBPaper00062521 | enriched, WBPaper00061340
- msa-1 (uncharacterized protein): enriched, WBPaper00061340; WBPaper00066550
- npr-1 (Neuropeptide receptor npr-1): WBPaper00005157
- flp-15 (FMRF-Like Peptide): enriched, WBPaper00061340; WBPaper00061651; WBPaper00066550
- lin-39 (Homeobox protein lin-39): WBPaper00059042; WBPaper00060123; WBPaper00062521 | enriched, WBPaper00061340
- unc-47 (Vesicular GABA transporter): WBPaper00002911; WBPaper00003619; WBPaper00050266 | enriched, WBPaper00061340; WBPaper00061651
- unc-30 (Homeobox domain-containing protein;Homeobox protein unc-30): WBPaper00059042; WBPaper00060123 | enriched, WBPaper00061340; WBPaper00061651
- kin-20 (Casein kinase I isoform delta): WBPaper00059048
- ced-10 (Ras-related protein ced-10): WBPaper00005004
- lin-41 (Protein lin-41): WBPaper00061922
- unc-25 (Glutamate decarboxylase;Glutamate decarboxylase 1): WBPaper00003350; WBPaper00003619; WBPaper00050266; 2 more | enriched, WBPaper00061340; WBPaper00061651
- nmgp-1 (Neuronal Membrane GlycoProtein): WBPaper00062210

Genes expressed here: WBPaper00060123 | enriched, WBPaper00061340 (6):
ceh-13, ceh-44, ceh-48, dve-1, unc-62, zag-1

Genes expressed here: WBPaper00060123 (15):
ceh-20, ceh-39, ceh-89, ceh-58, ceh-38, ceh-18, ceh-100, ceh-74, ceh-21, ceh-82, ceh-30, ceh-88, ceh-41, nsy-7, irx-1

Genes expressed here: enriched, WBPaper00061340 (258):
aat-8, abu-4, acr-12, acr-14, acr-9, aex-3, alr-1, appg-2, asp-4, atf-2, attf-4, B0034.1, B0273.1, B0286.1, bar-1, ben-1, bkip-1, C03A3.1, C05D10.4, C09F5.3, C11H1.7, C13F10.1, C14A11.6, C14B4.2, C26D10.6,
C27D6.3, C29H12.6, C35E7.4, C42D4.18, C44C10.5, C49C3.8, C56E6.2, C56G2.4, calf-1, cam-1, casy-1, cccp-1, ccdc-149, cdh-4, cdka-1, ceh-16, ces-1, cla-1, clip-1, cln-3.3, cmd-1, cpg-8, cpi-2, cwn-1, cwn-2,
cysl-1, dma-1, dnj-16, dsh-1, egl-21, ehs-1, elt-1, F07A5.4, F08F3.1, F10E7.9, F11A10.5, F11E6.10, F15G9.1, F21A9.2, F22B8.7, F26F12.3, F26F12.8, F31D4.8, F35E2.2, F38B6.6, F39B2.3, F41C3.7, F43G6.4, F45E1.1, F47E1.4,
F52B10.3, F52G3.1, F53C3.4, far-1, far-2, fbxa-152, fbxa-157, fbxa-167, fbxb-43, fbxc-48, flwr-1, fmi-1, fozi-1, frpr-6, glr-5, goa-1, gpc-2, gpr-158, gsa-1, H37A05.4, hbl-1, hil-1, hinf-1, his-41, hlh-17,
hlh-32, hmg-11, hot-9, hpo-36, iglr-3, inpp-1, jip-1, jkk-1, jnk-1, K01A2.4, K05B2.2, K08E7.6, K09F6.13, lat-1, lbp-1, lbp-3, lev-1, lev-10, lfi-1, lim-6, lin-1, lmn-1, M03E7.1, M03F4.6, madd-2,
magu-3, max-1, mec-7, mfsd-6, mig-1, mig-14, mkk-4, molo-1, mom-5, mps-2, ncam-1, nlr-1, nmtn-1, npr-34, nrsn-1, nssp-57, nssp-58, nssp-60, nssp-84, oac-32, pdxk-1, phac-1, plx-2, pod-1, ppk-2,
ppm-1.H, prkl-1, ptp-3, ptr-20, ptrg-1, pxn-1, R02F2.1, R04B3.2, R05G6.10, R10E12.2, R11G1.7, R74.8, rab-3, rabi-1, ras-1, rgs-2, ric-19, ric-3, ric-4, rig-6, rpm-1, rpy-1, sad-1, sbt-1, sdn-1,
skpo-1, snf-11, snn-1, snt-1, sod-5, spig-12, srh-125, srh-271, sro-1, sru-24, srw-73, sto-2, strl-1, sue-1, sulp-8, svop-1, syd-1, syd-9, syg-1, T04B8.1, T04F8.9, T10B5.4, T24D5.2, T25D10.4, T25F10.3,
T27E4.1, T28D9.1, tba-1, tbc-18, tbc-7, tlp-1, tsp-20, ttyh-1, twk-23, twk-30, twk-7, uev-1, ugt-50, unc-1, unc-104, unc-14, unc-16, unc-24, unc-3, unc-40, unc-41, unc-6, unc-69, unc-71, unc-80,
vab-23, VM106R.1, W01C8.5, W05H12.1, W08A12.3, wrk-1, Y116F11A.6, Y17D7C.6, Y32H12A.1, Y34D9A.8, Y37E11AL.1, Y37F4.7, Y39B6A.7, Y47A7.2, Y47D9A.1, Y51H4A.1, Y54E10BL.3, Y54G2A.26, Y55B1AR.2, Y57G11C.22, Y67H2A.10, Y73F8A.5, Y92H12BM.1, ZC21.10, ZC434.3,
ZC443.3, ZC449.8, ZC8.6, ZK1010.10, ZK1067.4, ZK131.11, ZK287.1, zmp-5

Genes expressed here: enriched, WBPaper00061340; WBPaper00061651 (25):
chdp-1 cle-1 D1079.1 F28E10.1 glna-3 H14E04.3 ilys-4 lntl-1 mab-9 madd-4 nssp-12 nssp-19 oig-1 pfn-1 rilp-1 T20B3.14 tpan-1 tsp-7 ttr-39 twk-46 unc-115 unc-18 unc-76 Y64G10A.7 ZK54.3

Genes expressed here: enriched, WBPaper00061651 (39):
- aat-3 (Large neutral amino acids transporter small subunit 1)
- C46C2.2 (Major facilitator superfamily (MFS) profile domain-containing protein)
- cah-2 (Putative carbonic anhydrase-like protein 2)
- cebp-1 (CCAAT/enhancer-binding protein homolog 1)
- ctc-2
- ctc-3
- ears-1 (glutamate--tRNA ligase)
- eat-6 (Sodium/potassium-transporting ATPase subunit alpha)
- F14B8.5 (Prion-like-(Q/N-rich)-domain-bearing protein;Protein kinase domain-containing protein)
- F21D12.3 (Amino acid transporter transmembrane domain-containing protein)
- F54E12.2 (Transcription termination factor 2)
- F58F9.1 (uncharacterized protein)
- hsp-70 (Heat shock protein 70)
- ida-1 (Receptor-type tyrosine-protein phosphatase-like ida-1)
- kcc-2 (K+/Cl-Cotransporter)
- M04F3.4 (EF-hand domain-containing protein)
- mua-3 (Transmembrane cell adhesion receptor mua-3)
- nac-3 (Sodium-dependent high-affinity dicarboxylate transporter 3)
- nlp-15 (Neuropeptide-Like Protein)
- nlp-78 (Neuropeptide-Like Protein)
- nssp-7 (Activin_recp domain-containing protein)
- pck-1 (Phosphoenolpyruvate carboxykinase)
- R05D7.3 (Transmembrane protein 200C;uncharacterized protein)
- rskn-1 (Putative ribosomal protein S6 kinase alpha-1;Ribosomal protein S6 kinase)
- smvt-1 (Sodium-dependent multivitamin transporter)
- snb-1 (Synaptobrevin-1)
- T05H10.1 (Ubiquitin carboxyl-terminal hydrolase 47)
- T13A10.2 (RING-type domain-containing protein)
- tent-5 (polynucleotide adenylyltransferase)
- ubq-1 (Ubiquitin-related)
- unc-70 (Spectrin beta chain)
- W07E11.1 (glutamate synthase (NADH))
- Y43F8B.2 (GSKIP domain-containing protein)
- Y53F4B.45 (ncRNA)
- Y54E2A.10 (uncharacterized protein)
- Y67D8C.9 (Aminopeptidase)
- zip-2 (Transcription factor zip-2)
- ZK121.2 (R3H domain-containing protein)
- ZK380.6 (uncharacterized protein)

Genes expressed here: enriched, WBPaper00061651; WBPaper00066550 (4):
spi-4, twk-43, E04F6.10, F46A8.13

Genes expressed here: enriched, WBPaper00066550 (13):
- C05D12.7 (uncharacterized protein)
- cal-2 (EF-hand domain-containing protein)
- ccg-1 (Conserved Cysteine/Glycine domain protein)
- del-8 (DEgenerin Like)
- E04F6.9 (Periplasmic protein)
- F26E4.3 (putative peptidase C1-like protein F26E4.3)
- F55C10.5 (Protein phosphatase 1 regulatory subunit 14B)
- flp-14 (KHEYLRF-amide 4)
- git-1 (Arf-GAP domain-containing protein)
- lgc-9 (Neurotransmitter-gated ion-channel ligand binding domain protein)
- mig-13 (Abnormal cell migration protein 13)
- nanp-1 (Phosphoglycolate phosphatase)
- pha-1 (F-box domain-containing protein;FTH domain-containing protein)
